CACNA1E (Homo sapiens): relations recorded in MSigDB transcription factor motif sets

CACNA1E has its expression controlled by DDIT3; EGR1; EGR4; ETV4; FOXO4; GFI1; HOXA9; LEF1; MEIS1; OR5I1; PAX4; SRY; STAT4; TCF3; TP53.